Curated Gene Ontology annotations of one organism
Evidence codes: ISS sequence or structural similarity

mitochondrial inner membrane (cellular component, GO:0005743)
- MT-CYB (Cytochrome b): located in, ISS

Organism: Prionodon pardicolor
